# mitochondrial ATP-gated potassium channel activity

Organism: Bos taurus
Source: Gene Ontology annotations
Aspect: molecular function
Evidence codes: IEA electronic annotation; ISS sequence or structural similarity

Enables the ATP-dependent diffusion of a potassium ion across the mitochondrial inner membrane.

Genes annotated directly (1):
- CCDC51 (coiled-coil domain containing 51): enables, ISS; IEA

Identifier: GO:0062156
Synonyms: mitochondrial potassium channel activity; mitoK-ATP activity
Parent terms: is a potassium channel activity; is a ATP-gated ion channel activity; is a ligand-gated monoatomic cation channel activity
